Organism: Homo sapiens
Source: miEAA, MNDR precursor

microRNAs (6):
hsa-let-7b, hsa-let-7d, hsa-let-7g, hsa-mir-15a, hsa-mir-205, hsa-mir-21

microRNA set: Carcinoma lung non small cell
